Disease: breast adenocarcinoma
Species: Mus musculus
Database: Rat Genome Database disease ontology annotations
Description: A breast carcinoma that originates in the milk ducts and/or lobules (glandular tissue) of the breast.
Identifier: DOID:3458
Synonyms: adenocarcinoma of breast; adenocarcinoma of the breast; mammary adenocarcinoma
Parent terms: is a adenocarcinoma; is a breast carcinoma
Child terms with annotated genes: mammary Paget's disease (1)
Evidence codes: IEP expression pattern; IMP mutant phenotype; ISO sequence orthology

Genes annotated directly (13):
- Akt1 (Akt serine/threonine kinase 1): ISO from ClinVar PMID:17611497
- Brca1 (breast cancer 1, early onset): treatment, ISO PMID:8589721
- Cat (catalase): ISO PMID:25050522
- Ccne1 (cyclin E1): ISO PMID:18089785
- Ccng1 (cyclin G1): IEP PMID:11146550
- Cyp1b1 (cytochrome P450, family 1, subfamily b, polypeptide 1): ISO PMID:11097088
- H19 (H19, imprinted maternally expressed transcript): ISO PMID:9811352
- Ksr1 (kinase suppressor of ras 1): severity, ISO PMID:24909178
- Muc1 (mucin 1, transmembrane): ISO PMID:7678777
- Mxi1 (MAX interactor 1, dimerization protein): ISO PMID:10849326
- Pik3ca (phosphatidylinositol-4,5-bisphosphate 3-kinase catalytic subunit alpha): ISO from ClinVar PMID:15016963
- Tnf (tumor necrosis factor): ISO PMID:12536235
- Trp53 (transformation related protein 53): IMP PMID:11146550

Shown not to apply (1):
- Fgfr3 (fibroblast growth factor receptor 3): no association, ISO PMID:11466624

Further genes annotated to more specific terms (1):
- Erbb2 (erb-b2 receptor tyrosine kinase 2)
